# absent anterior visceral endoderm

Organism: Mus musculus
Source: Mouse Genome Informatics, Mammalian Phenotype annotations of single-gene genotypes

absence of the extraembryonic tissue that is responsible for the proper orientation of the anterior-posterior axis of the embryo and for appropriate patterning of adjacent embryonic tissue

Genes whose perturbation gives this phenotype (7):
- Bptf (bromodomain PHD finger transcription factor): Bptf<Gt(XG023)Byg>/Bptf<Gt(XG023)Byg> PMID:18974875
- Chd1 (chromodomain helicase DNA binding protein 1): Chd1<tm1b(KOMP)Rsan>/Chd1<tm1b(KOMP)Rsan> PMID:25480920
- Dab2 (disabled 2, mitogen-responsive phosphoprotein): Dab2<tm1.1Cpr>/Dab2<tm1.1Cpr> PMID:11927540
- Gdf3 (growth differentiation factor 3): Gdf3<Gt(AD0857)Wtsi>/Gdf3<Gt(AD0857)Wtsi> PMID:17936261
- Ino80 (INO80 complex subunit): Ino80<tm1.2Jland>/Ino80<tm1.2Jland> PMID:26975355
- Med12 (mediator complex subunit 12): Med12<tm1.2Hsch>/Y PMID:20630950
- Pknox1 (Pbx/knotted 1 homeobox): Pknox1<tm1Fbla>/Pknox1<tm1Fbla> PMID:20826531

Identifier: MP:0012159
Parent terms: is a abnormal anterior visceral endoderm morphology
